Organism: Caenorhabditis elegans
Source: WormEnrichr library GO Biological Process AutoRIF
Set type: genes linked to the term through PubMed papers that mention both

Genes (26):
aak-2 cyp-33E2 cytb-5.1 cytb-5.2 daf-16 fat-1 fat-2 fat-3 fat-4 fat-5 fat-6 fat-7 fath-1 hpo-19 mdt-15 mxl-3 nape-1 nhr-49 npr-19 npr-32 sbp-1 sir-2.1 skn-1 T05H4.4 tub-1
unc-68

Gene set: unsaturated fatty acid biosynthetic process (GO:0006636)
